negative regulation of iron ion import across plasma membrane
Gallus gallus, Gene Ontology annotations

Any process that stops, prevents or reduces the frequency, rate or extent of iron ions import across plasma membrane.

Identifier: GO:1904439
Parent terms: is a negative regulation of iron ion transmembrane transport; is a regulation of iron ion import across plasma membrane
Regulates: negatively regulates iron ion import across plasma membrane
Aspect: biological process
Evidence codes: IEA electronic annotation

Genes annotated directly (1):
- ISCU (iron-sulfur cluster assembly enzyme): involved in, IEA
